Organism: Drosophila melanogaster
Source: FlyBase gene groups

Members (19):
mt:ND4 mt:ND2 mt:ND5 ND-30 ND-51L1 mt:ND1 ND-75 ND-23 mt:ND4L ND-20 mt:ND6 ND-20L mt:ND3 ND-49 ND-51 ND-49L ND-24 ND-24L ND-51L2

Gene group: Mitochondrial complex i - core subunits (MCI-C)
Identifier: FBgg0001386
Parent terms: subgroup of Oxidoreductase-coupled translocases (TRNL-OXR); subgroup of Mitochondrial complex i subunits (MCI)
